SRC (Homo sapiens): relations recorded in curated interaction databases (part 2 of 2)

SRC interacts with LDHB (IntAct) [PMID 28877994]; LGALS8 (IntAct) [PMID 28877994]; LHFPL2 (BioGRID) [PMID 33961781]; LIFR (IntAct) [PMID 31585087]; LIG3 (IntAct) [PMID 17474147]; LIMA1 (IntAct) [PMID 28877994]; LIMCH1 (IntAct) [PMID 28877994]; LMNA (IntAct) [PMID 28877994]; LMNB1 (IntAct) [PMID 28877994]; LMO7 (IntAct) [PMID 28877994]; LNX1 (IntAct/BioGRID) [PMID 17936276]; LPIN1 (IntAct) [PMID 32814053]; LRP1 (BioGRID/HPRD) [PMID 11854294, 12789267]; LRPAP1 (IntAct) [PMID 28877994]; LRPPRC (IntAct) [PMID 28877994]; LRRC37A2 (BioGRID) [PMID 33961781]; LRRC59 (IntAct/BioGRID) [PMID 28877994, 31980649]; LSM11 (IntAct) [PMID 28877994]; LSM14A (IntAct) [PMID 28877994]; LSMEM1 (BioGRID) [PMID 33961781]; LUZP1 (IntAct) [PMID 28877994]; LYN (IntAct/BioGRID) [PMID 9169421, 18070987, 22581261, 32707033]; MAGEA3 (BioGRID) [PMID 33961781]; MAL (IntAct) [PMID 22366891]; MALSU1 (IntAct) [PMID 28877994].
SRC interacts with MANSC1 (BioGRID) [PMID 33961781]; MAP1LC3B (BioGRID) [PMID 29965781]; MAP2 (BioGRID) [PMID 10781592]; MAP2K1 (IntAct/BioGRID) [PMID 24412244]; MAP4 (IntAct) [PMID 28877994]; MAP4K1 (IntAct) [PMID 17474147]; MAP7D2 (IntAct) [PMID 28877994]; MAPK1 (IntAct/BioGRID/HPRD) [PMID 16888650, 23242524, 28877994]; MAPK14 (IntAct/HPRD) [PMID 16888650, 28877994]; MAPK15 (HPRD) [PMID 11875070]; MAPK3 (BioGRID) [PMID 23242524, 24412244]; MAPK8 (HPRD) [PMID 16888650]; MAPK8IP3 (BioGRID) [PMID 12226752]; MAPKAPK3 (IntAct) [PMID 24412244]; MAPRE1 (BioGRID) [PMID 27698945]; MAPT (IntAct/BioGRID) [PMID 9763511, 16014719, 16115884, 18467332, 35063084]; MARCKS (IntAct) [PMID 28877994]; MARCKSL1 (IntAct) [PMID 28877994]; MATK (BioGRID/HPRD) [PMID 7530249]; MATR3 (IntAct) [PMID 28877994]; MAVS (BioGRID) [PMID 19419966]; MCM3 (IntAct) [PMID 28877994]; MCM5 (IntAct) [PMID 28877994]; MCM7 (IntAct/BioGRID) [PMID 31980649]; MCOLN2 (BioGRID) [PMID 33961781].
SRC interacts with MDH1 (IntAct) [PMID 28877994]; MDH2 (IntAct) [PMID 28877994]; MDM2 (BioGRID) [PMID 25624478]; MED13 (BIND) [PMID 15788656]; MED21 (IntAct/BioGRID) [PMID 28514442, 33961781]; MED28 (IntAct/BioGRID/HPRD) [PMID 16899217, 16964398]; MED4 (IntAct) [PMID 28877994]; MEPE (IntAct) [PMID 17474147]; MET (IntAct/BioGRID/HPRD) [PMID 9837958, 20624308, 24034250, 24728074, 35405500]; MFGE8 (IntAct) [PMID 28877994]; MFSD10 (HPRD) [PMID 1379745]; MICAL1 (BioGRID) [PMID 11827972]; MICALL1 (IntAct) [PMID 28877994]; MIP (BioGRID) [PMID 33961781]; MISP (IntAct) [PMID 28877994]; MKI67 (IntAct) [PMID 17474147]; MOCOS (IntAct) [PMID 28877994]; MOV10 (IntAct) [PMID 28877994]; MPP2 (BioGRID) [PMID 19665017]; MPRIP (IntAct) [PMID 28877994]; MPZL1 (BioGRID/HPRD) [PMID 11751924]; MRPS14 (IntAct/BioGRID) [PMID 31980649]; MRPS15 (IntAct/BioGRID) [PMID 31980649]; MRPS22 (IntAct/BioGRID) [PMID 31980649]; MRPS33 (IntAct/BioGRID) [PMID 31980649].
SRC interacts with MRPS7 (IntAct/BioGRID) [PMID 31980649]; MSI2 (IntAct/BioGRID) [PMID 28877994, 36736316]; MST1R (HPRD) [PMID 8918464]; MT-ND2 (BioGRID/HPRD) [PMID 15069201]; MTUS1 (IntAct) [PMID 28877994]; MTUS2 (IntAct) [PMID 28877994]; MUC1 (BIND/IntAct/BioGRID/HPRD) [PMID 11152665, 11483589, 21798038]; MUC5B (IntAct) [PMID 31585087]; MVP (IntAct) [PMID 28877994]; MYH4 (BioGRID) [PMID 33961781]; MYH9 (IntAct) [PMID 28877994]; MYL12B (IntAct) [PMID 28877994]; MYL6 (IntAct) [PMID 28877994]; MYLK (BioGRID/HPRD) [PMID 10362724]; MYO18A (IntAct) [PMID 28877994]; MYO1B (IntAct) [PMID 28877994]; MYO1D (IntAct) [PMID 28877994]; MYO6 (IntAct) [PMID 28877994]; MYOF (IntAct) [PMID 28877994]; NACA (IntAct) [PMID 28877994]; NAGK (IntAct) [PMID 28877994]; NANS (IntAct/BioGRID) [PMID 24412244]; NAP1L1 (IntAct) [PMID 28877994]; NAPA (IntAct) [PMID 28877994]; NAPG (IntAct) [PMID 28877994].
SRC interacts with NBR2 (BIND) [PMID 15788656]; NCBP1 (IntAct) [PMID 28877994]; NCL (IntAct) [PMID 28877994]; NCOA6 (BioGRID) [PMID 10847592, 11158331]; NCOR1 (BIND) [PMID 7515480, 11278488]; NCSTN (IntAct/BioGRID) [PMID 28514442, 33961781]; NDE1 (IntAct) [PMID 28877994]; NDFIP2 (BioGRID) [PMID 20534535]; NDUFS2 (IntAct) [PMID 28877994]; NECAP1 (IntAct) [PMID 28877994]; NEDD4 (BioGRID) [PMID 25292214]; NEK8 (BIND) [PMID 15788656]; NFKBIA (IntAct/BioGRID/HPRD) [PMID 8797825, 9792645, 26186194, 28514442, 33961781]; NHERF2 (IntAct) [PMID 28877994]; NKX2-1 (IntAct) [PMID 17474147]; NLRP3 (BioGRID) [PMID 31553908]; NMT1 (HPRD) [PMID 3917576]; NMT2 (IntAct) [PMID 26621918]; NONO (BioGRID) [PMID 35831314]; NOS2 (HPRD) [PMID 16116474]; NOS3 (DIP) [PMID 17921256]; NPHS1 (HPRD) [PMID 12846735]; NPM1 (IntAct/BioGRID) [PMID 12612084, 17641689, 28877994]; NR1I2 (HPRD) [PMID 12072427]; NR1I3 (BioGRID) [PMID 22896671].
SRC interacts with NR3C1 (BioGRID/HPRD) [PMID 16888650, 18160712]; NRAS (IntAct/BioGRID) [PMID 30194290, 30639242]; NSF (IntAct) [PMID 28877994]; NTRK1 (BioGRID) [PMID 25921289]; NUDC (IntAct) [PMID 28877994]; NUFIP2 (IntAct) [PMID 28877994]; NUMB (IntAct) [PMID 28877994]; NUP210P1 (BioGRID) [PMID 33961781]; NWD1 (IntAct) [PMID 28877994]; NXPH3 (IntAct) [PMID 17474147]; OAS1 (IntAct) [PMID 28877994]; OAT (IntAct) [PMID 28877994]; OCLN (IntAct) [PMID 28877994]; OCRL (IntAct) [PMID 25107275, 28877994]; OGN (IntAct) [PMID 17474147]; OGT (IntAct) [PMID 28877994]; OLA1 (IntAct) [PMID 28877994]; OSBPL8 (IntAct) [PMID 28877994]; OSTF1 (BioGRID) [PMID 15135048]; OTULINL (BioGRID) [PMID 31056421]; P2RY2 (BioGRID/HPRD) [PMID 14670955]; P4HB (IntAct) [PMID 28877994]; PA2G4 (IntAct) [PMID 28877994]; PABPC1 (IntAct/BioGRID) [PMID 28877994, 31980649]; PABPC3 (IntAct/BioGRID) [PMID 31980649].
SRC interacts with PABPC4 (IntAct/BioGRID) [PMID 31980649]; PACSIN2 (IntAct) [PMID 28877994]; PAG1 (IntAct/BioGRID) [PMID 18070987, 21746865]; PAICS (IntAct) [PMID 28877994]; PAK2 (IntAct/BioGRID/HPRD) [PMID 12215529, 16374509]; PALLD (IntAct) [PMID 17537434]; PALM (IntAct) [PMID 28877994]; PALM2AKAP2 (IntAct) [PMID 17474147, 28877994]; PALM3 (IntAct) [PMID 28877994]; PALS1 (IntAct) [PMID 28877994]; PARP1 (BioGRID) [PMID 35831314]; PATL1 (IntAct) [PMID 28877994]; PAWR (IntAct) [PMID 28877994]; PAX3 (IntAct) [PMID 17474147]; PAX7 (IntAct) [PMID 17474147]; PBK (BioGRID) [PMID 27016416]; PBXIP1 (IntAct/DIP) [PMID 17043237, 28877994]; PCBP1 (IntAct) [PMID 28877994]; PCBP2 (IntAct/BioGRID) [PMID 28877994, 31980649]; PCBP3 (IntAct/BioGRID) [PMID 31980649]; PCDH10 (BioGRID) [PMID 33961781]; PCDH20 (BioGRID) [PMID 33961781]; PCDHGA5 (BioGRID) [PMID 33961781]; PCDHGC3 (IntAct/BioGRID) [PMID 28514442, 33961781]; PCM1 (BioGRID) [PMID 10070972, 32062451, 33961781].
SRC interacts with PCNA (IntAct) [PMID 28877994]; PCYT1A (IntAct) [PMID 28877994]; PDCD2 (BioGRID) [PMID 33961781]; PDCD6IP (IntAct/BioGRID/HPRD) [PMID 15557335, 20929444, 32917811]; PDE4D (BIND/BioGRID) [PMID 10571082]; PDE6G (BioGRID/HPRD) [PMID 12624098]; PDGFRB (BIND/IntAct/BioGRID/HPRD) [PMID 2173144, 7678051, 7685273, 17158602, 17785434, 18315570]; PDHA1 (IntAct) [PMID 28877994]; PDIA2 (IntAct) [PMID 17474147]; PDIK1L (IntAct/BioGRID) [PMID 28514442, 33961781]; PDLIM1 (IntAct) [PMID 28877994]; PDLIM2 (IntAct) [PMID 28877994]; PDPK1 (HPRD) [PMID 11481331]; PECAM1 (IntAct/BioGRID/HPRD) [PMID 9162084, 10801826, 10858437, 12775720]; PELP1 (BioGRID) [PMID 14963108, 15466214]; PEX2 (BioGRID) [PMID 36736316]; PGD (IntAct) [PMID 28877994]; PGK1 (IntAct) [PMID 28877994]; PGR (IntAct/BioGRID/HPRD) [PMID 12612073, 12650714, 15601848, 15937332]; PHACTR2 (IntAct) [PMID 17474147]; PHB2 (IntAct) [PMID 28877994]; PHF1 (BioGRID) [PMID 29846670]; PHF19 (BioGRID) [PMID 26186194]; PHGDH (IntAct) [PMID 28877994]; PHLDA2 (BioGRID) [PMID 28032865].
SRC interacts with PICALM (IntAct) [PMID 28877994]; PIK3C2A (IntAct) [PMID 28877994]; PIK3CA (IntAct) [PMID 34591642]; PIK3R1 (IntAct/DIP/BioGRID/HPRD) [PMID 7499252, 10487518, 12210743, 12393736, 16230374, 17043237 and 8 more]; PIK3R2 (IntAct) [PMID 22402981]; PIK3R3 (IntAct/BioGRID) [PMID 22402981, 25814554]; PIK3R5 (BIND) [PMID 15788656]; PIM3 (IntAct/BioGRID) [PMID 32707033]; PIP5K1C (BioGRID) [PMID 14691141]; PKD1 (BioGRID/HPRD) [PMID 11113628, 20856870]; PLBD1 (IntAct) [PMID 28877994]; PLCG1 (DIP/BioGRID/HPRD) [PMID 7510703, 18594017, 20696918]; PLD1 (BioGRID) [PMID 12697812]; PLD2 (BioGRID) [PMID 12697812]; PLEKHA7 (IntAct) [PMID 28877994]; PLEKHG3 (IntAct) [PMID 28877994]; PLIN3 (IntAct) [PMID 28877994]; PLS1 (IntAct) [PMID 28877994]; PLS3 (IntAct) [PMID 28877994]; PLSCR1 (BioGRID) [PMID 12871937]; PML (BioGRID) [PMID 12612084, 17641689]; PNN (IntAct) [PMID 28877994]; POLD1 (IntAct) [PMID 17474147]; POLDIP2 (IntAct) [PMID 28877994]; POLR1A (BioGRID) [PMID 36736316].
SRC interacts with POLR2A (BIND/BioGRID) [PMID 15899964, 16957778]; POLR2B (BioGRID) [PMID 16957778]; POLR2C (BioGRID) [PMID 16957778]; POLR2D (BioGRID) [PMID 16957778]; POLR2E (BioGRID) [PMID 16957778]; POLR2F (BioGRID) [PMID 16957778]; POLR2G (BioGRID) [PMID 16957778]; POLR2H (BioGRID) [PMID 16957778]; POLR2I (BioGRID) [PMID 16957778]; POLR2J (BioGRID) [PMID 16957778]; POLR2K (BioGRID) [PMID 16957778]; POLR2L (BioGRID) [PMID 16957778]; PON2 (IntAct) [PMID 28877994]; POTEE (IntAct) [PMID 28877994]; PPA1 (IntAct) [PMID 28877994]; PPARD (HPRD) [PMID 15001550]; PPARGC1B (BioGRID) [PMID 17631495]; PPL (IntAct) [PMID 28877994]; PPME1 (IntAct) [PMID 28877994]; PPP1CA (IntAct) [PMID 28877994]; PPP1CB (IntAct) [PMID 28877994]; PPP1R12A (IntAct) [PMID 28877994]; PPP1R9B (IntAct) [PMID 28877994]; PPP2CB (IntAct/BioGRID) [PMID 24412244, 28877994]; PPP2R1A (IntAct) [PMID 28877994].
SRC interacts with PPP2R3B (HPRD) [PMID 11593413]; PRDM1 (IntAct/BioGRID) [PMID 28514442, 33961781]; PRDM2 (BioGRID) [PMID 15282304]; PRICKLE3 (IntAct) [PMID 17474147]; PRKACA (IntAct/HPRD) [PMID 15546918, 28877994]; PRKAG1 (IntAct) [PMID 28877994]; PRKCA (HPRD) [PMID 2996780]; PRKCD (IntAct/HPRD) [PMID 15337529, 15851033]; PRKCE (HPRD) [PMID 11834516]; PRKCH (HPRD) [PMID 8621384]; PRKCI (HPRD) [PMID 11713277]; PRKCZ (IntAct/BioGRID/HPRD) [PMID 10527887, 32707033]; PRKD1 (HPRD) [PMID 12637538]; PRMT1 (IntAct) [PMID 28877994]; PRMT5 (IntAct) [PMID 28877994]; PROCR (IntAct) [PMID 28877994]; PROM1 (BioGRID) [PMID 23569237]; PRPSAP2 (IntAct) [PMID 28877994]; PRRG4 (BioGRID) [PMID 33037408]; PRSS21 (HPRD) [PMID 10945997]; PRSS8 (IntAct) [PMID 28877994]; PRUNE2 (IntAct/BioGRID) [PMID 28514442]; PSMB9 (BioGRID) [PMID 16957778]; PSMC5 (IntAct) [PMID 28877994]; PSMC6 (IntAct) [PMID 28877994].
SRC interacts with PSMD11 (IntAct) [PMID 28877994]; PSMD13 (IntAct) [PMID 28877994]; PSMD6 (IntAct) [PMID 28877994]; PSMD7 (IntAct) [PMID 28877994]; PTBP1 (IntAct) [PMID 28877994]; PTGER2 (BioGRID) [PMID 23242524]; PTGER4 (IntAct/DIP/BioGRID) [PMID 16432186, 23242524]; PTK2 (BIND/IntAct/BioGRID/HPRD) [PMID 7515480, 7529876, 8816475, 9148935, 9822703, 10085298 and 21 more]; PTK2B (IntAct/BioGRID/HPRD) [PMID 8849729, 10521452, 10777553, 11149930, 14963038, 18667434 and 1 more]; PTPA (HPRD) [PMID 11576548]; PTPN1 (IntAct/BioGRID/HPRD) [PMID 9600099, 11007774, 12468645, 12857726, 15866871, 16115959 and 3 more]; PTPN11 (IntAct/BioGRID/HPRD) [PMID 8959326, 14687660, 16729043, 20308328]; PTPN18 (HPRD) [PMID 12554790]; PTPN2 (BIND/BioGRID/HPRD) [PMID 15696169]; PTPN21 (IntAct/BioGRID/HPRD) [PMID 7519780, 15143158]; PTPN23 (IntAct) [PMID 18835089]; PTPN6 (BioGRID/HPRD) [PMID 10871605, 12468645, 14699166]; PTPRA (IntAct/BioGRID/HPRD) [PMID 10698938, 11923305, 23532252, 33961781]; PTPRC (BioGRID) [PMID 14625311]; PTPRE (HPRD) [PMID 15845350]; PTPRN2 (BioGRID) [PMID 33961781]; PURA (IntAct) [PMID 28877994]; PXN (IntAct/BioGRID/HPRD) [PMID 7534286, 10085298, 14665621, 35831314, 36736316]; QARS1 (IntAct) [PMID 28877994]; QPRT (IntAct) [PMID 28877994].
SRC interacts with RAB11A (BioGRID) [PMID 34079125]; RAB11B (IntAct) [PMID 32814053]; RAB2A (BioGRID) [PMID 34079125]; RAB34 (BIND) [PMID 15788656]; RAB9A (BioGRID) [PMID 34079125]; RABIF (BioGRID) [PMID 33961781]; RAC1 (BioGRID) [PMID 27250250]; RACK1 (BioGRID/HPRD) [PMID 9584165, 11964397, 18596232, 35831314]; RAE1 (IntAct) [PMID 28877994]; RAET1L (BioGRID) [PMID 33961781]; RAF1 (BioGRID/HPRD) [PMID 7517401]; RAI14 (IntAct) [PMID 28877994]; RALBP1 (IntAct) [PMID 28877994]; RALGAPB (IntAct) [PMID 17474147]; RALY (IntAct) [PMID 28877994]; RANBP9 (BioGRID) [PMID 28032865]; RAPGEF1 (IntAct) [PMID 17474147]; RARA (BioGRID) [PMID 12612084, 17641689]; RARS1 (IntAct) [PMID 28877994]; RASA1 (BioGRID/HPRD) [PMID 1717825, 11389730]; RASEF (BioGRID) [PMID 33961781]; RASGRF1 (BioGRID) [PMID 11389730]; RBBP5 (IntAct) [PMID 28877994]; RBL2 (BIND) [PMID 10766737, 15525513]; RBM4 (IntAct) [PMID 28877994].
SRC interacts with RCN1 (IntAct) [PMID 28877994]; RDX (IntAct) [PMID 28877994]; REPS1 (IntAct) [PMID 28877994]; RET (BioGRID/HPRD) [PMID 10070972, 32062451, 33961781]; RFC4 (IntAct) [PMID 28877994]; RGS16 (BIND/BioGRID/HPRD) [PMID 12588871]; RHOB (BioGRID) [PMID 31871319, 34079125]; RIGI (BioGRID) [PMID 19419966]; RIN3 (IntAct) [PMID 17474147]; RND3 (BioGRID) [PMID 35831314]; RNF11 (BioGRID) [PMID 33961781]; RNF133 (BioGRID) [PMID 33961781]; RNF212 (BioGRID) [PMID 33961781]; RNH1 (IntAct) [PMID 28877994]; ROR1 (IntAct) [PMID 22439932]; ROR2 (IntAct) [PMID 28065597]; RORC (BioGRID) [PMID 27430721]; RP2 (IntAct) [PMID 28877994]; RPL10 (IntAct/BioGRID) [PMID 12138090, 16741966]; RPL13 (IntAct) [PMID 17474147]; RPL31 (IntAct) [PMID 31585087]; RPL4 (IntAct) [PMID 28877994]; RPL5 (IntAct) [PMID 28877994]; RPL6 (IntAct) [PMID 28877994]; RPLP0 (IntAct) [PMID 28877994].
SRC interacts with RPLP2 (IntAct/BioGRID) [PMID 31980649]; RPN1 (IntAct) [PMID 28877994]; RPP38 (IntAct) [PMID 17474147]; RPRD1B (IntAct) [PMID 28877994]; RPS27 (IntAct/BioGRID) [PMID 28514442, 33961781]; RPS6KA3 (BioGRID) [PMID 18156174]; RPS6KB1 (BioGRID) [PMID 16640565]; RPS6KB2 (BioGRID) [PMID 16640565]; RPSA (IntAct) [PMID 28877994]; RRAS (IntAct) [PMID 17474147]; RRBP1 (IntAct) [PMID 28877994]; RSPRY1 (IntAct) [PMID 28877994]; RTF2 (IntAct) [PMID 28877994]; RTN4 (IntAct) [PMID 17474147]; RXRA (BioGRID/HPRD) [PMID 15116119, 15140878]; S100B (BioGRID) [PMID 19147496]; S1PR1 (IntAct/BioGRID) [PMID 28514442]; S1PR2 (IntAct/BioGRID) [PMID 28514442, 33961781]; SAFB (IntAct) [PMID 28877994]; SCML1 (BioGRID) [PMID 33961781]; SDC2 (BioGRID) [PMID 33961781]; SDC4 (IntAct) [PMID 28877994]; SDCBP (IntAct/DIP) [PMID 18832467]; SDHD (BioGRID) [PMID 33961781]; SEC13 (IntAct) [PMID 28877994].
SRC interacts with SEC23A (IntAct) [PMID 28877994]; SEC23B (IntAct) [PMID 28877994]; SEC24C (IntAct) [PMID 28877994]; SEC61A1 (IntAct) [PMID 31585087]; SEH1L (IntAct) [PMID 28877994]; SELENON (IntAct) [PMID 17474147]; SEMA7A (IntAct) [PMID 28877994]; SEPHS1 (IntAct) [PMID 28877994]; SEPTIN2 (IntAct) [PMID 28877994]; SEPTIN7 (IntAct) [PMID 28877994]; SERPINB1 (IntAct) [PMID 28877994]; SERPINH1 (IntAct) [PMID 28877994]; SET (IntAct) [PMID 28877994]; SETD1A (IntAct) [PMID 28877994]; SF1 (IntAct) [PMID 28877994]; SFPQ (IntAct) [PMID 28877994]; SGF29 (IntAct) [PMID 28877994]; SGTA (IntAct) [PMID 28877994]; SH2D1A (IntAct) [PMID 32814053]; SH2D1B (IntAct) [PMID 32814053]; SH2D2A (BIND/BioGRID) [PMID 15962004, 22689825]; SH2D3C (HPRD) [PMID 15272013]; SH3BP1 (BioGRID) [PMID 1379745]; SH3BP2 (BioGRID) [PMID 20439986]; SH3GL1 (IntAct) [PMID 28877994].
SRC interacts with SH3KBP1 (IntAct/BioGRID) [PMID 15707590, 22833562, 28877994]; SH3PXD2A (BioGRID) [PMID 26446840]; SHANK2 (IntAct) [PMID 17474147]; SHANK3 (IntAct) [PMID 17474147]; SHB (BIND/BioGRID/HPRD) [PMID 7537362]; SHC1 (BIND/IntAct/DIP/BioGRID/HPRD) [PMID 7499252, 7515480, 8939605, 9388490, 10482988, 10971656 and 4 more]; SHKBP1 (IntAct) [PMID 28877994]; SHROOM2 (IntAct) [PMID 17474147]; SIPA1L3 (IntAct) [PMID 28877994]; SIRT3 (BioGRID) [PMID 33961781]; SKAP1 (BioGRID/HPRD) [PMID 9195899]; SKAP2 (BioGRID) [PMID 12893833, 29568343]; SLBP (IntAct) [PMID 28877994]; SLC14A1 (BioGRID) [PMID 33961781]; SLC25A19 (BIND) [PMID 15788656]; SLC25A3 (IntAct/BioGRID) [PMID 31980649]; SLC25A41 (IntAct/BioGRID) [PMID 26186194, 28514442, 33961781]; SLC25A6 (IntAct/BioGRID) [PMID 31980649]; SLC29A1 (IntAct/BioGRID) [PMID 28514442, 33961781]; SLC2A1 (IntAct) [PMID 28877994]; SLC2A10 (BioGRID) [PMID 33961781]; SLC2A3 (IntAct) [PMID 28877994]; SLC3A2 (IntAct) [PMID 28877994]; SLC9A2 (BioGRID/HPRD) [PMID 10187839]; SMARCA1 (IntAct/BioGRID) [PMID 31980649].
SRC interacts with SMARCA4 (BIND) [PMID 15616580]; SMARCA5 (IntAct/BioGRID) [PMID 31980649]; SMARCB1 (HPRD) [PMID 12145209]; SMARCE1 (HPRD) [PMID 12145209]; SMN1 (IntAct) [PMID 28877994]; SMN2 (IntAct) [PMID 28877994]; SMPDL3B (IntAct) [PMID 28877994]; SMTN (IntAct) [PMID 28877994]; SNCA (BioGRID) [PMID 11078745]; SNRNP70 (IntAct) [PMID 28877994]; SNW1 (IntAct) [PMID 28877994]; SNX17 (IntAct) [PMID 17474147]; SNX3 (IntAct) [PMID 17474147]; SNX9 (IntAct/BioGRID) [PMID 28877994, 36736316]; SOCS1 (BioGRID) [PMID 31101761]; SORBS1 (IntAct/BioGRID) [PMID 19891780, 28877994]; SORBS2 (IntAct) [PMID 28877994]; SORBS3 (IntAct) [PMID 28877994]; SORD (IntAct) [PMID 28877994]; SOS1 (IntAct) [PMID 17474147]; SOS2 (IntAct) [PMID 17474147]; SP1 (IntAct) [PMID 17474147]; SPECC1 (IntAct) [PMID 28877994]; SPECC1L (IntAct) [PMID 28877994]; SPG21 (BioGRID) [PMID 33961781].
SRC interacts with SPINT1 (IntAct) [PMID 28877994]; SPR (BioGRID) [PMID 36736316]; SPRR2A (IntAct/BioGRID) [PMID 18155796]; SPTAN1 (IntAct/HPRD) [PMID 11971983, 28877994]; SPTBN1 (IntAct) [PMID 28877994]; SQSTM1 (IntAct) [PMID 28877994]; SRCIN1 (IntAct/BioGRID) [PMID 17525734]; SREBF1 (BIND) [PMID 15788656]; SRF (HPRD) [PMID 9786846]; SRPK2 (BioGRID) [PMID 26167880]; SRRM2 (IntAct) [PMID 28877994]; SRRT (IntAct) [PMID 28877994]; SSB (IntAct) [PMID 28877994]; SSR1 (IntAct) [PMID 28877994]; STAP2 (HPRD) [PMID 12540842]; STARD10 (IntAct) [PMID 28877994]; STAT1 (BioGRID/HPRD) [PMID 9344858, 10358079, 14978237]; STAT3 (IntAct/BioGRID/HPRD) [PMID 8657134, 9582023, 12244095, 14963038, 15313931, 15735682 and 3 more]; STAT5A (HPRD) [PMID 10358079]; STAT5B (HPRD) [PMID 12621061, 16729043]; STAT6 (HPRD) [PMID 15695802]; STC2 (BioGRID) [PMID 33961781]; STOML2 (IntAct) [PMID 28877994]; STON2 (IntAct) [PMID 28877994]; STRAP (IntAct) [PMID 28877994].
SRC interacts with STUB1 (IntAct/BioGRID) [PMID 21911421, 28877994]; STX17 (IntAct/BioGRID) [PMID 24412244]; STX3 (IntAct) [PMID 28877994]; STX6 (HPRD) [PMID 9687503]; STX7 (BioGRID) [PMID 34079125]; SUGP1 (IntAct) [PMID 28877994]; SUGT1 (IntAct) [PMID 28877994]; SYK (BioGRID/HPRD) [PMID 7513017, 9389695, 15173175]; SYN1 (BioGRID/HPRD) [PMID 10899172]; SYNCRIP (IntAct) [PMID 28877994]; SYNJ1 (IntAct) [PMID 28877994]; SYNPO (IntAct) [PMID 28877994]; TAF1 (BIND) [PMID 15899964]; TALDO1 (IntAct) [PMID 28877994]; TAMALIN (BioGRID) [PMID 15173175]; TAOK1 (BIND) [PMID 15788656]; TARDBP (IntAct) [PMID 28877994]; TBC1D2 (IntAct) [PMID 28877994]; TBC1D3 (BIND) [PMID 15788656]; TBC1D4 (IntAct) [PMID 28877994]; TBCK (IntAct/BioGRID) [PMID 32707033]; TBK1 (BioGRID) [PMID 19419966]; TBL1XR1 (IntAct) [PMID 28877994]; TBL2 (IntAct) [PMID 28877994]; TCEA1 (IntAct) [PMID 28877994].
SRC interacts with TCOF1 (IntAct) [PMID 28877994]; TERT (HPRD) [PMID 12808100]; TFG (IntAct) [PMID 28877994]; TFRC (IntAct) [PMID 28877994]; TGM2 (IntAct/DIP) [PMID 20080707]; THG1L (IntAct) [PMID 28877994]; THOC6 (IntAct) [PMID 28877994]; THRA (HPRD) [PMID 15140878]; THRB (BioGRID) [PMID 14985366]; TIAM1 (HPRD) [PMID 12810717]; TIMM50 (IntAct) [PMID 28877994]; TJP1 (IntAct) [PMID 28877994]; TJP2 (IntAct) [PMID 28877994]; TJP3 (IntAct) [PMID 28877994]; TLN1 (BioGRID) [PMID 23242524, 35831314]; TLR3 (IntAct) [PMID 16858407]; TLR4 (BioGRID) [PMID 20379791, 21911421]; TLR9 (BioGRID) [PMID 21911421]; TMEM150A (BioGRID) [PMID 33961781]; TMEM170A (BioGRID) [PMID 33961781]; TMEM185A (IntAct/BioGRID) [PMID 26186194, 28514442, 33961781]; TMEM220 (IntAct/BioGRID) [PMID 28514442]; TMEM43 (IntAct) [PMID 28877994]; TMOD1 (IntAct) [PMID 28877994]; TMOD3 (IntAct) [PMID 28877994].
SRC interacts with TMPO (IntAct/BioGRID) [PMID 19789182, 28877994]; TMPRSS11E (BioGRID) [PMID 33961781]; TMSB10 (IntAct/BioGRID) [PMID 31980649]; TNFAIP1 (IntAct) [PMID 32814053]; TNFAIP3 (IntAct/BioGRID) [PMID 28514442, 33961781]; TNFRSF11A (HPRD) [PMID 10635328]; TNFRSF1A (BioGRID) [PMID 9237663, 15707590, 18606683]; TNFSF11 (BioGRID/HPRD) [PMID 10635328]; TNK2 (BioGRID) [PMID 14506255, 17038317, 19144635, 21309750, 36178070]; TNKS1BP1 (IntAct) [PMID 28877994]; TNRC6A (IntAct) [PMID 28877994]; TNRC6B (IntAct) [PMID 28877994]; TNS3 (IntAct) [PMID 19732724]; TOM1 (IntAct) [PMID 28877994]; TOM1L1 (BioGRID) [PMID 17785434]; TOMM40 (IntAct) [PMID 28877994]; TP53 (BioGRID) [PMID 25071020]; TPM1 (IntAct) [PMID 28877994]; TPM3 (IntAct/BioGRID) [PMID 31980649]; TPM4 (IntAct/BioGRID) [PMID 31980649]; TRAF1 (BioGRID/HPRD) [PMID 10635328, 15707590]; TRAF3 (BioGRID/HPRD) [PMID 10635328, 19419966]; TRAF6 (BioGRID/HPRD) [PMID 10635328, 22447928, 29545793]; TRAT1 (HPRD) [PMID 9687533]; TRGV3 (BioGRID) [PMID 33961781].
SRC interacts with TRIM15 (BioGRID) [PMID 25450970]; TRIM25 (BioGRID) [PMID 30100205]; TRIM28 (IntAct/BioGRID) [PMID 28877994, 31980649]; TRIM50 (BioGRID) [PMID 31176697]; TRIM7 (BioGRID) [PMID 31802035]; TRIOBP (IntAct) [PMID 28877994]; TRIP10 (HPRD) [PMID 12456510]; TRIP6 (BioGRID/HPRD) [PMID 14688263]; TRMO (IntAct/BioGRID) [PMID 24412244, 33961781]; TRPC4AP (IntAct/BioGRID) [PMID 32707033]; TRPC6 (BioGRID/HPRD) [PMID 14761972]; TRPV4 (BioGRID/HPRD) [PMID 12538589]; TSPAN3 (BioGRID) [PMID 33961781]; TUB (HPRD) [PMID 10455176]; TUBA1B (IntAct/BioGRID) [PMID 28877994, 31980649]; TUBA4A (IntAct/BioGRID) [PMID 31980649]; TUBB (IntAct/BioGRID) [PMID 31980649]; TUFM (IntAct) [PMID 28877994]; TULP4 (IntAct) [PMID 17474147]; TWF1 (IntAct) [PMID 28877994]; TWF2 (IntAct) [PMID 28877994]; TXK (HPRD) [PMID 11353545]; TXNIP (IntAct) [PMID 26919541]; TYRO3 (BioGRID/HPRD) [PMID 7537495]; U2AF1 (IntAct/BioGRID) [PMID 31980649].
SRC interacts with UACA (IntAct) [PMID 28877994]; UBB (IntAct) [PMID 28877994]; UBC (IntAct) [PMID 17936276]; UBL4A (BioGRID) [PMID 33961781]; UBXN1 (IntAct) [PMID 28877994]; UGT1A7 (BioGRID) [PMID 33961781]; UNC45A (IntAct) [PMID 28877994]; USP22 (BioGRID) [PMID 31511647]; USP32 (BioGRID) [PMID 33961781]; USP5 (IntAct) [PMID 28877994]; USP7 (IntAct/BioGRID) [PMID 28877994, 31980649]; USP8 (BioGRID) [PMID 23333852]; VCL (IntAct/BioGRID/HPRD) [PMID 15229287, 28877994, 35831314]; VCP (IntAct) [PMID 28877994]; VDAC3 (IntAct/BioGRID) [PMID 28514442, 33961781]; VDR (BioGRID) [PMID 12893883, 15919723, 16434701, 20371703, 21917910]; VIL1 (IntAct/HPRD) [PMID 15342783, 28877994]; VIPR1 (BioGRID) [PMID 33961781]; VPS26A (IntAct) [PMID 28877994]; VPS37B (IntAct) [PMID 28877994]; VSIG4 (BioGRID) [PMID 33961781]; VTA1 (IntAct) [PMID 28877994]; WAS (BioGRID/HPRD) [PMID 8805332, 8824280]; WASL (BioGRID) [PMID 15791211]; WBP11 (HPRD) [PMID 11375989].
SRC interacts with WDR1 (IntAct) [PMID 28877994]; WDR18 (IntAct) [PMID 28877994]; WDR5 (IntAct) [PMID 28877994]; WDR77 (IntAct) [PMID 28877994]; WDR82 (IntAct) [PMID 28877994]; WT1 (HPRD) [PMID 10838070]; WWOX (HPRD) [PMID 15070730]; XK (BioGRID) [PMID 33961781]; XPA (IntAct/BioGRID) [PMID 24412244]; XRCC1 (IntAct) [PMID 28877994]; XRCC5 (IntAct) [PMID 28877994]; XRCC6 (IntAct) [PMID 28877994]; XRN1 (IntAct) [PMID 28877994]; XRN2 (IntAct) [PMID 28877994]; YAP1 (IntAct) [PMID 28877994]; YBX1 (IntAct) [PMID 28877994]; YES1 (IntAct/DIP/BioGRID/HPRD) [PMID 11039464, 21233420, 28877994, 32707033]; YTHDC1 (BioGRID/HPRD) [PMID 15175272]; YWHAB (HPRD) [PMID 8702721]; YWHAE (IntAct/HPRD) [PMID 8702721, 28877994]; YWHAG (HPRD) [PMID 8702721]; YWHAH (HPRD) [PMID 8702721]; ZACN (BioGRID) [PMID 33961781]; ZBED1 (IntAct) [PMID 28877994]; ZBTB18 (IntAct) [PMID 35800763].
SRC interacts with ZCCHC3 (IntAct) [PMID 28877994]; ZDHHC11 (BioGRID) [PMID 33961781]; ZDHHC23 (BioGRID) [PMID 33961781]; ZNF189 (IntAct/BioGRID) [PMID 24412244]; ZNF217 (IntAct) [PMID 31585087]; ZNF232 (IntAct) [PMID 32814053]; ZNF641 (BioGRID) [PMID 33961781]; ZNF658B (IntAct/BioGRID) [PMID 17868192]; ZNF703 (IntAct) [PMID 28877994]; ZP2 (IntAct) [PMID 17474147]; ZRANB1 (BioGRID) [PMID 35944360].
SRC is in a complex with ABCB1 (CORUM) [PMID 27754360]; ACTN1 (CORUM) [PMID 11113628]; ANXA2 (CORUM) [PMID 27754360]; BCAR1 (CORUM) [PMID 9148935, 11113628, 15020686]; CAMK2D (CORUM) [PMID 15607978]; CBL (CORUM) [PMID 15135048]; CD47 (CORUM) [PMID 9169439]; CDCP1 (CORUM) [PMID 15851033, 27495374]; CDH1 (CORUM) [PMID 11113628]; CNKSR1 (CORUM) [PMID 15845549]; CREBBP (CORUM) [PMID 15607978]; CTNNB1 (CORUM) [PMID 11113628]; EGFR (CORUM) [PMID 27495374]; ESR1 (CORUM) [PMID 15020686]; H3C1 (CORUM) [PMID 15607978]; H3C10 (CORUM) [PMID 15607978]; H3C11 (CORUM) [PMID 15607978]; H3C12 (CORUM) [PMID 15607978]; H3C2 (CORUM) [PMID 15607978]; H3C3 (CORUM) [PMID 15607978]; H3C4 (CORUM) [PMID 15607978]; H3C6 (CORUM) [PMID 15607978]; H3C7 (CORUM) [PMID 15607978]; H3C8 (CORUM) [PMID 15607978]; H4C1 (CORUM) [PMID 15607978].
SRC is in a complex with H4C11 (CORUM) [PMID 15607978]; H4C12 (CORUM) [PMID 15607978]; H4C13 (CORUM) [PMID 15607978]; H4C14 (CORUM) [PMID 15607978]; H4C15 (CORUM) [PMID 15607978]; H4C16 (CORUM) [PMID 15607978]; H4C2 (CORUM) [PMID 15607978]; H4C3 (CORUM) [PMID 15607978]; H4C4 (CORUM) [PMID 15607978]; H4C5 (CORUM) [PMID 15607978]; H4C6 (CORUM) [PMID 15607978]; H4C8 (CORUM) [PMID 15607978]; H4C9 (CORUM) [PMID 15607978]; HES1 (CORUM) [PMID 15607978]; ITGA2B (CORUM) [PMID 9169439]; ITGB3 (CORUM) [PMID 9169439]; JUP (CORUM) [PMID 11113628]; KAT2B (CORUM) [PMID 15607978]; NONO (CORUM) [PMID 15607978]; OSTF1 (CORUM) [PMID 15135048]; PARP1 (CORUM) [PMID 15607978]; PIK3R1 (CORUM) [PMID 15020686]; PKD1 (CORUM) [PMID 11113628]; POLR2A (CORUM) [PMID 15607978]; PRKCD (CORUM) [PMID 15851033].
SRC is in a complex with PTK2 (CORUM) [PMID 9148935, 11113628]; PXN (CORUM) [PMID 11113628]; RACK1 (CORUM) [PMID 27754360]; RAF1 (CORUM) [PMID 15845549]; TLN1 (CORUM) [PMID 11113628]; TNFRSF11A (CORUM) [PMID 10635328]; TRAF6 (CORUM) [PMID 10635328]; VCL (CORUM) [PMID 11113628].